# TG(18:1(11Z)/20:5(5Z,8Z,11Z,14Z,17Z)/20:3(5Z,8Z,11Z))

Organism: Homo sapiens
Source: Harmonizome dataset HMDB Metabolites of Enzymes
Set type: metabolite
Association: protein-metabolite associations by manual literature curation
Measurement: association by literature curation

Genes (34):
APOB SLC27A1 MOGAT3 CES1 PNPLA4 PLB1 CD36 LIPF DGAT2 APOC3 PNPLA3 PNLIPRP2 LIPE CETP CPT1B PNLIPRP1 LIPC PNLIP MTTP MGLL MOGAT2 APOA1 LPL LIPA DGAT1
APOA5 CPT1A MOGAT1 APOA4 CPT2 P4HB LIPG APOE CEL

Link: http://www.hmdb.ca/metabolites/HMDB49621
